WAY-358400-A
Homo sapiens, Probes & Drugs

Targets (7):
- ALDH1A1 (aldehyde dehydrogenase 1 family member A1): biochemical pActivity 4.5
- HPGD (15-hydroxyprostaglandin dehydrogenase): biochemical pActivity 4.55
- HSD17B10 (hydroxysteroid 17-beta dehydrogenase 10): biochemical pActivity 4.55
- KDM4E (lysine demethylase 4E): biochemical pActivity 4.55
- MAPK1 (mitogen-activated protein kinase 1): biochemical pActivity 4.4
- NPC1 (NPC intracellular cholesterol transporter 1): biochemical pActivity 5.35
- RAB9A (RAB9A, member RAS oncogene family): biochemical pActivity 5.45
